SAADR
Caenorhabditis elegans, WormBase anatomy annotations

Ring interneuron, anteriorly projecting process that runs sublaterally

Identifier: WBbt:0005005
Parent terms: is a SAA; is a head neuron; is a embryonic cell; part of ventral ganglion (ant)

Genes expressed here (24):
- rig-5 (Ig-like domain-containing protein): WBPaper00033047
- gpa-11 (Guanine nucleotide-binding protein alpha-11 subunit): uncertain, WBPaper00060815
- acc-2 (Acetylcholine-gated chloride channel subunit acc-2): uncertain, WBPaper00060815
- flp-7 (TPMQRSSMVRF-amide 2): WBPaper00024197; WBPaper00060815
- acr-15 (Acetylcholine receptor subunit alpha-type acr-15): WBPaper00028761
- grk-2 (G protein-coupled receptor kinase 2): WBPaper00053144
- flp-12 (FMRF-Like Peptide): WBPaper00024197
- syg-1 (Ig-like domain-containing protein;Synaptogenesis protein syg-1): uncertain, WBPaper00033047
- ceh-9 (Homeobox protein ceh-9): WBPaper00060123; WBPaper00060815
- lim-4 (LIM/homeobox protein lim-4): WBPaper00003593; WBPaper00060123; WBPaper00060815
- acc-1 (Acetylcholine-gated chloride channel subunit acc-1;Ligand-gated ion channel 50): WBPaper00049020
- srx-3 (7TM GPCR serpentine receptor class x (Srx) domain-containing protein): WBPaper00053510
- sox-3 (Transcription factor sox-3): WBPaper00047042
- srx-113 (7TM GPCR serpentine receptor class x (Srx) domain-containing protein): uncertain, WBPaper00060815
- rig-6 (Contactin rig-6): WBPaper00033047
- unc-42 (Homeobox protein unc-42): WBPaper00003555; WBPaper00060123; WBPaper00060815; 1 more
- npr-1 (Neuropeptide receptor npr-1): WBPaper00005512
- lad-2 (Ig-like domain-containing protein;Neuroglian): WBPaper00031430; WBPaper00060815
- lgc-52 (Ligand-gated ion channel 50): WBPaper00061787
- lin-41 (Protein lin-41): WBPaper00061922
- pdf-1 (Pigment dispersing factor homolog pdf-1): WBPaper00041718; WBPaper00060815
- unc-17 (Vesicular acetylcholine transporter unc-17): WBPaper00049020
- glr-4 (GLutamate Receptor family (AMPA)): WBPaper00004567; WBPaper00060815
- nlp-49 (Neuropeptide-Like Protein): WBPaper00055247

Genes expressed here: WBPaper00060123 (17):
ceh-39 ceh-38 ceh-21 ceh-44 vab-3 ceh-100 ceh-89 ceh-82 ceh-88 ceh-18 ceh-48 ceh-24 zfh-2 ceh-30 ceh-58 ceh-74 ceh-41

Genes expressed here: WBPaper00060815 (5):
- acr-2 (Acetylcholine receptor subunit beta-type acr-2)
- C15C8.4 (Alpha-2-macroglobulin RAP C-terminal domain-containing protein)
- gcy-2 (pseudo)
- srh-15 (Serpentine Receptor, class H)
- unc-8 (Degenerin unc-8)
